Organism: Homo sapiens
Source: miEAA, SM2miR mature

microRNAs (1):
- hsa-miR-145-5p

microRNA set: Genistein + 5-AzaC
